microRNA set: protein phosphorylation
Species: Mus musculus
Database: miEAA, miRPathDB GO Biological process mature

microRNAs (8):
- mmu-miR-1191b-3p
- mmu-miR-135a-5p
- mmu-miR-135b-5p
- mmu-miR-151-5p
- mmu-miR-1948-3p
- mmu-miR-1a-3p
- mmu-miR-206-3p
- mmu-miR-7650-3p
